Term: epididymis (part 3 of 3)
Species: Sus scrofa
Database: TISSUES (Jensen lab), experiments channel; confidence from 1 to 5
Description: A system of ductules emerging posteriorly from the testis that holds sperm during maturation and that forms a tangled mass before uniting into a single coiled duct which is continuous with the vas deferens.
Identifier: BTO:0000408
Parent terms: is a internal male genital organ
Aspect: BrendaTissueOBO

Genes annotated directly: confidence 1, Array, continued:
PABPC1L, PABPC4, PABPN1L, PAF1, PAFAH1B1, PAFAH1B2, PAFAH1B3, PAFAH2, PAK3, PALS1, PAN2, PAN3, PANK2, PANK3, PANK4, PAPLN, PAPOLA, PAPPA, PAPSS2, PARD3B, PARD6B, PARG, PARK7, PARL, PARM1,
PARN, PARP1, PARP11, PARP14, PARP16, PARP2, PARP3, PARP4, PARP8, PATZ1, PAXBP1, PBXIP1, PCBD1, PCBP4, PCCA, PCCB, PCDH15, PCF11, PCGF2, PCIF1, PCLAF, PCM1, PCNX1, PCNX4, PCSK5,
PCSK6, PCSK7, PCYT1A, PDAP1, PDCD11, PDCD1LG2, PDCD4, PDCD5, PDCL3, PDE1A, PDE3A, PDE5A, PDE6D, PDE7B, PDE8A, PDE9A, PDGFC, PDIA5, PDK3, PDLIM3, PDLIM5, PDP1, PDPK1, PDPN, PDPR,
PDS5B, PDSS2, PDXK, PDZRN3, PEA15, PEAK1, PECAM1, PECR, PEDS1, PEF1, PEG3, PELI2, PELO, PENK, PEPD, PERP, PES1, PEX1, PEX5, PEX6, PFAS, PFDN6, PFKFB2, PFKFB3, PFKL,
PFKP, PFN1, PGD, PGM1, PGM2, PGM2L1, PGP, PGRMC1, PGS1, PHACTR2, PHACTR3, PHB1, PHB2, PHC3, PHETA1, PHETA2, PHEX, PHF11, PHF12, PHF19, PHF2, PHF8, PHGDH, PHKA1, PHLDA1,
PHLPP1, PHRF1, PHTF2, PI16, PI4K2A, PI4KB, PIANP, PIAS3, PIGA, PIGC, PIGN, PIGO, PIGP, PIGT, PIGU, PIGV, PIH1D1, PIK3AP1, PIK3C2B, PIK3R5, PIKFYVE, PINX1, PIP4K2A, PIP4K2B, PIP4P1,
PIP4P2, PIP5KL1, PIR, PISD, PITPNA, PITPNB, PITPNM3, PITRM1, PJA1, PJA2, PKD2, PKHD1, PKIA, PKP4, PLA1A, PLA2G2C, PLA2G7, PLAGL1, PLAT, PLBD2, PLCB1, PLCE1, PLCG1, PLCG2, PLCH1,
PLD2, PLEC, PLEKHA1, PLEKHA3, PLEKHA5, PLEKHA6, PLEKHA8, PLEKHB2, PLEKHF1, PLEKHG2, PLEKHH1, PLEKHM1, PLEKHM2, PLIN1, PLIN2, PLK1, PLK2, PLK4, PLLP, PLOD1, PLOD3, PLPBP, PLPP2, PLPP4, PLPP5,
PLSCR4, PLTP, PLXDC1, PLXNA4, PLXNB1, PLXNB3, PLXNC1, PMEPA1, PMPCB, PNISR, PNP, POC1B, PODXL, POFUT2, POFUT4, POGK, POGLUT3, POGZ, POLD2, POLD3, POLE3, POLH, POLI, POLR1D, POLR1H,
POLR2A, POLR2B, POLR2C, POLR2H, POLR2M, POLR3A, POLR3C, POLR3D, POLR3GL, POLR3K, POM121C, PON2, POP7, POPDC1, POPDC2, POT1, POU6F1, PPARD, PPARG, PPARGC1A, PPAT, PPCS, PPFIBP1, PPHLN1, PPIE,
PPIF, PPIG, PPIH, PPIL1, PPIL2, PPIL4, PPL, PPM1B, PPM1F, PPM1G, PPM1L, PPP1R10, PPP1R12B, PPP1R12C, PPP1R15A, PPP1R15B, PPP1R1A, PPP1R3C, PPP1R3D, PPP1R7, PPP1R8, PPP1R9A, PPP2R1B, PPP2R2A, PPP2R5C,
PPP4R2, PPP4R3A, PPP6C, PPP6R1, PPP6R3, PPWD1, PRCC, PRDM4, PRDX3, PRDX4, PREB, PRELID3B, PREP, PREPL, PREX1, PRIMA1, PRKAA1, PRKAB2, PRKAG1, PRKAG2, PRKAR2B, PRKCA, PRKCE, PRKD1, PRKG1,
PRKRA, PRLR, PRM1, PRMT1, PRMT2, PRMT5, PRNP, PROCR, PRORP, PRP4K, PRPF39, PRPF4, PRPF40A, PRPF6, PRPS1, PRPSAP1, PRR13, PRR14L, PRR30, PRRG1, PRRT1, PRRT3, PRRX1, PRSS23, PRSS36,
PRTFDC1, PRUNE1, PRUNE2, PRXL2C, PSEN1, PSIP1, PSKH1, PSMA3, PSMB3, PSMB7, PSMC1, PSMC5, PSMC6, PSMD1, PSMD10, PSMD11, PSMD12, PSMD14, PSMD3, PSMD7, PSMD8, PSME2, PSME4, PSMF1, PSPC1,
PTAR1, PTBP2, PTCH1, PTGER3, PTGES, PTGES2, PTGES3, PTGFRN, PTOV1, PTPN1, PTPN11, PTPN12, PTPN14, PTPN21, PTPN3, PTPN4, PTPN9, PTPRA, PTPRC, PTPRD, PTPRE, PTPRG, PTPRK, PTPRU, PTRH1,
PTTG1IP, PUF60, PUM1, PUM3, PUS1, PUS10, PUS7, PWP1, PWWP3B, PXDC1, PXDN, PXK, PXMP4, PYGO1, PYURF, QPCT, QPRT, QRICH1, QSOX1, QTMAN, R3HDM1, RAB11A, RAB13, RAB14, RAB15,
RAB18, RAB19, RAB22A, RAB23, RAB25, RAB27A, RAB2A, RAB30, RAB31, RAB34, RAB35, RAB36, RAB3D, RAB3GAP1, RAB3GAP2, RAB40B, RAB6A, RAB8B, RAB9A, RABAC1, RABEP1, RABGEF1, RABIF, RACGAP1, RAD18,
RAD21, RADIL, RAI14, RALA, RALB, RALBP1, RALGDS, RALGPS1, RALY, RAMP2, RANBP10, RANBP17, RANBP9, RANGAP1, RAP1GAP2, RAP2C, RAPGEF1, RAPGEF2, RAPH1, RARA, RARS1, RARS2, RASAL2, RASGRP1, RASIP1,
RASL11B, RASSF2, RASSF4, RASSF8, RB1, RBAK, RBBP5, RBBP6, RBBP9, RBCK1, RBFOX2, RBL1, RBL2, RBM10, RBM15, RBM17, RBM18, RBM22, RBM26, RBM38, RBM42, RBM47, RBM48, RBM5, RBM6,
RBM7, RBM8A, RBMS1, RBMS2, RBP1, RBPJ, RBPMS, RBPMS2, RBSN, RC3H1, RC3H2, RCAN1, RCBTB2, RCN2, RCOR1, RCOR3, RCSD1, RDH11, RECK, RELCH, RELN, RELT, REPIN1, REPS1, REPS2,
RER1, RERE, RERG, REST, RETREG1, RETREG2, RETREG3, RETSAT, REXO2, REXO5, RFC2, RFC3, RFC4, RFC5, RFLNA, RFWD3, RFX1, RFX3, RGL1, RGL2, RGMA, RGPD4, RGS1, RGS10, RHBDF1,
RHEB, RHNO1, RHOA, RHOB, RHOBTB1, RHOBTB3, RHOH, RHOJ, RHOQ, RHOT1, RHPN2, RIC1, RIC3, RIC8B, RICTOR, RIDA, RIF1, RIGI, RILPL1, RILPL2, RIN3, RING1, RIOK3, RIPK2, RIT1,
RLIM, RMDN1, RMI2, RMND5A, RMP64, RNASEH2B, RNASET2, RNF103, RNF11, RNF111, RNF114, RNF115, RNF125, RNF139, RNF141, RNF144A, RNF144B, RNF145, RNF146, RNF149, RNF150, RNF167, RNF170, RNF181, RNF19A,
RNF2, RNF217, RNF224, RNF26, RNF41, RNF44, RNF5, RNF7, RNFT2, RNGTT, ROBO1, ROCK1, ROCK2, ROPN1L, ROR1, RORA, RPA1, RPA3, RPE, RPF2, RPL13A, RPL21, RPL22L1, RPL26L1, RPL27,
RPL27A, RPL3, RPL35, RPL38, RPL39, RPL7, RPLP1, RPP25L, RPP30, RPP38, RPP40, RPRD1B, RPS19, RPS2, RPS23, RPS25, RPS27A, RPS6KA3, RPS6KA5, RPS6KB1, RPS6KC1, RRAGC, RRAS, RRM2, RRP15,
RRP1B, RSC1A1, RSF1, RSL1D1, RSPRY1, RSRC2, RTCB, RTF1, RTL1, RTN4R, RTN4RL1, RTRAF, RUBCN, RUFY2, RUNX1T1, RUNX2, RUNX3, RUVBL1, RUVBL2, RWDD2A, RWDD4, RXRB, RYBP, RYR2, S100A6,
SACK1A, SACM1L, SALL2, SAMD4B, SAMD5, SAMD8, SAP130, SAP30BP, SAP30L, SARM1, SARS1, SATB1, SAV1, SBDS, SBNO1, SBNO2, SC5D, SCAF11, SCAF4, SCAF8, SCAI, SCAMP2, SCAMP3, SCAND1, SCAPER,
SCARA3, SCARA5, SCARB1, SCART1, SCCPDH, SCD, SCFD1, SCFD2, SCIN, SCLY, SCMH1, SCML1, SCN8A, SCNM1, SCO1, SCPEP1, SCRN2, SCYL2, SDC3, SDC4, SDE2, SDF2, SDF4, SDK1, SEC11A,
SEC11C, SEC14L1, SEC22A, SEC22C, SEC23B, SEC23IP, SEC24B, SEC24C, SEC61A1, SEC61A2, SEC61B, SEC62, SEC63, SECISBP2L, SELENOM, SELENON, SEM1, SEMA3B, SEMA3C, SEMA3D, SEMA4D, SEMA6D, SENP1, SENP3, SENP5,
SEPTIN11, SEPTIN2, SEPTIN9, SERINC3, SERPINB1, SERPINB9, SERPINE1, SERPINE2, SERTAD2, SERTAD3, SERTAD4, SESN1, SESN3, SESTD1, SET, SETD2, SETD3, SETD5, SETD7, SETDB2, SETX, SF3B4, SF3B6, SFMBT2, SFT2D1,
SFTA2, SFXN3, SFXN4, SFXN5, SGCA, SGCD, SGF29, SGK1, SGMS1, SGPP1, SGSH, SGSM1, SGSM2, SH2B3, SH3BGRL2, SH3BP2, SH3D19, SH3GLB1, SH3GLB2, SH3KBP1, SH3PXD2A, SH3PXD2B, SH3RF1, SH3YL1, SHANK1,
SHC1, SHISA5, SHISA9, SHQ1, SHTN1, SIAE, SIDT2, SIGIRR, SIK3, SIKE1, SIM1, SIN3A, SIPA1L1, SIRT5, SKA2, SKAP2, SKIC2, SKIC8, SLA-DMB, SLA2, SLC10A3, SLC10A7, SLC12A6, SLC12A9, SLC14A2,
SLC16A1, SLC16A10, SLC16A5, SLC18A2, SLC19A1, SLC1A5, SLC22A17, SLC22A3, SLC24A3, SLC25A1, SLC25A11, SLC25A12, SLC25A17, SLC25A24, SLC25A27, SLC25A28, SLC25A29, SLC25A35, SLC25A36, SLC25A37, SLC25A38, SLC25A4, SLC25A43, SLC25A44, SLC26A3,
SLC26A5, SLC29A1, SLC29A3, SLC2A10, SLC2A12, SLC2A3, SLC2A4, SLC2A5, SLC2A8, SLC30A1, SLC30A2, SLC30A3, SLC30A5, SLC30A7, SLC33A1, SLC34A2, SLC35A5, SLC35B1, SLC35B3, SLC35B4, SLC35E3, SLC35F3, SLC35F5, SLC35G1, SLC37A4,
SLC38A12, SLC38A5, SLC38A6, SLC38A9, SLC39A1, SLC39A11, SLC39A14, SLC39A7, SLC39A9, SLC3A1, SLC3A2, SLC41A1, SLC41A2, SLC41A3, SLC44A3, SLC45A4, SLC46A2, SLC49A4, SLC4A3, SLC4A4, SLC4A7, SLC52A2, SLC5A2, SLC5A9, SLC60A1,
SLC61A1, SLC6A17, SLC6A6, SLC6A8, SLC71A1, SLC7A2, SLC7A7, SLC7A8, SLC7A9, SLC8A1, SLC8A2, SLC8B1, SLC9A1, SLC9A2, SLC9A6, SLC9A8, SLC9A9, SLCO2B1, SLCO3A1, SLIT3, SLITRK5, SLMAP, SMAD2, SMAD3, SMAD9,
SMAP1, SMAP2, SMARCA1, SMARCA2, SMARCA4, SMARCAD1, SMARCAL1, SMARCB1, SMARCC1, SMARCC2, SMARCD1, SMARCD2, SMARCD3, SMC4, SMC6, SMG7, SMIM15, SMNDC1, SMO, SMPD4, SMPX, SMTN, SMTNL2, SMU1, SMYD2,
SNAI2, SNAP23, SNAPC1, SNAPC3, SNF8, SNORC, SNRK, SNRNP200, SNRNP40, SNRNP48, SNRPA, SNRPC, SNRPD2, SNRPE, SNRPG, SNTB1, SNTB2, SNW1, SNX1, SNX10, SNX13, SNX14, SNX17, SNX19, SNX2,
SNX27, SNX29, SNX3, SNX30, SNX5, SNX7, SNX9, SOBP, SOCS3, SOCS5, SOD3, SORBS1, SORCS1, SORCS2, SOS1, SOS2, SOX13, SOX17, SOX9, SP1, SP110, SP2, SP3, SP4, SPAG5,
SPAG9, SPART, SPAST, SPATA17, SPATS2, SPATS2L, SPCS3, SPECC1L, SPG11, SPG7, SPHK1, SPI1, SPNS2, SPO11, SPOCK3, SPOP, SPOPL, SPPL3, SPRED1, SPRED2, SPRED3, SPRY1, SPRY2, SPRYD7, SPTAN1,
SPTLC1, SPTLC2, SQOR, SRBD1, SRC, SRCAP, SRD5A2, SREK1IP1, SRGAP2, SRP68, SRP72, SRPRB, SRRT, SRSF10, SRSF12, SRSF4, SRSF5, SRSF6, SRSF9, SRXN1, SS18, SS18L2, SSBP1, SSBP4, ssc-miR-1249,
ssc-miR-139-5p, ssc-miR-199b-5p, ssc-miR-296-5p, ssc-miR-30a-5p, ssc-miR-455-3p, ssc-miR-769-3p, SSH1, SSH3, SSPN, SSR1, SSR4, SSTR5, ST14, ST3GAL2, ST6GAL1, ST6GAL2, ST6GALNAC2, ST7, ST7L, STAG1, STAG2, STAM, STAM2, STARD10, STARD3,
STARD7, STAT2, STAT5A, STAT5B, STAU1, STBD1, STC1, STIL, STK16, STK17B, STK24, STK26, STK3, STK35, STK36, STK38, STOM, STON2, STOX2, STRADB, STRBP, STRN, STRN4, STUB1, STX16-NPEPL1,
STX17, STX18, STX2, STX7, STXBP1, STXBP3, STXBP6, STYX, SUCLA2, SUCLG2, SUCO, SUDS3, SUFU, SULF1, SULF2, SUN2, SUOX, SUPT20H, SUPT3H, SUPT4H1, SUPT5H, SUPT7L, SUPV3L1, SUSD3, SUSD6,
SVEP1, SVIL, SYAP1, SYF2, SYNE1, SYNE2, SYNE4, SYNGAP1, SYNPO2, SYPL1, SYT1, SYT12, SYTL2, SZT2, TAB3, TACSTD2, TADA1, TADA2A, TADA2B, TADA3, TAF1, TAF11, TAF15, TAF1B, TAF2,
TAF4, TAF5L, TAL1, TAMM41, TANC1, TANC2, TAOK2, TAOK3, TAP1, TAPBPL, TARBP1, TARDBP, TASOR, TATDN2, TAX1BP3, TBC1D1, TBC1D10A, TBC1D13, TBC1D19, TBC1D22A, TBC1D23, TBC1D31, TBC1D5, TBC1D8B, TBC1D9,
TBCB, TBCK, TBL2, TBPL1, TBXAS1, TC2N, TCAF1, TCEA1, TCEANC, TCERG1, TCF21, TCF25, TCF4, TCF7L2, TCFL5, TCN2, TCP1, TCTN1, TDG, TDRD3, TEAD3, TEAD4, TEK, TENM3, TEP1,
TERF1, TERF2, TERF2IP, TES, TESK1, TET3, TEX10, TEX261, TEX264, TEX9, TFAM, TFAP2A, TFB1M, TFIP11, TFPT, TFRC, TGDS, TGFB2, TGFB3, TGFBR1, TGFBR3, TGFBRAP1, TGM2, THAP11, THAP12,
THAP5, THBS1, THBS2, THNSL2, THOC1, THOC2, THOC6, THOC7, THRB, THSD7A, THUMPD3, THY1, TIA1, TIAL1, TIMCC, TIMM50, TIPARP, TIPIN, TIPRL, TJP2, TKT, TLCD3A, TLE1, TLE4, TLK1,
TLK2, TLN1, TLN2, TLR5, TM2D2, TM2D3, TM4SF1, TM4SF20, TM7SF3, TMA7, TMBIM1, TMBIM4, TMC7, TMCC1, TMCC3, TMCO1, TMED3, TMED4, TMED8, TMEFF2, TMEM106B, TMEM115, TMEM127, TMEM128, TMEM131,
TMEM131L, TMEM132C, TMEM135, TMEM144, TMEM150C, TMEM165, TMEM167B, TMEM170A, TMEM175, TMEM176A, TMEM176B, TMEM181, TMEM183A, TMEM184A, TMEM184B, TMEM184C, TMEM191C, TMEM192, TMEM203, TMEM209, TMEM213, TMEM214, TMEM229B, TMEM230, TMEM231,
TMEM243, TMEM245, TMEM248, TMEM254, TMEM255A, TMEM259, TMEM260, TMEM263, TMEM268, TMEM278, TMEM33, TMEM39A, TMEM41A, TMEM41B, TMEM43, TMEM51, TMEM63A, TMEM63B, TMEM65, TMEM67, TMEM68, TMEM70, TMEM87A, TMEM98, TMLHE,
TMOD3, TMPRSS2, TMTC1, TMTC2, TMTC3, TMTC4, TMUB1, TMX1, TMX3, TMX4, TNC, TNFAIP3, TNFRSF11A, TNFRSF12A, TNFRSF18, TNFRSF1A, TNFSF12, TNPO1, TNPO2, TNPO3, TNRC18, TNRC6B, TNRC6C, TNS1, TNS3,
TNXB, TOM1L1, TOMM20, TOMM34, TOMM7, TOP1, TOP2A, TOP2B, TOR1AIP1, TOR3A, TOX3, TOX4, TP23, TP53, TP53BP1, TP53BP2, TP53INP2, TP53RK, TP63, TPP2, TPPP, TPPP3, TPRA1, TPX2, TRA2A,
TRA2B, TRADD, TRAF1, TRAF3, TRAF3IP2, TRAK1, TRAK2, TRAM2, TRANK1, TRAP1, TRAPPC2B, TRAPPC2L, TRAPPC4, TRAPPC6B, TRAPPC8, TRAPPC9, TRARG1, TRDMT1, TRERF1, TRIAP1, TRIB1, TRIM23, TRIM24, TRIM25, TRIM26,
TRIM27, TRIM33, TRIM39, TRIM44, TRIM47, TRIM68, TRIM8, TRIM9, TRIO, TRIT1, TRMT10A, TRMT10B, TRMT112, TRMT2A, TRMT6, TRNAU1AP, TRPC1, TRPC4AP, TRPM7, TRPS1, TRPV5, TRRAP, TRUB1, TSC1, TSC22D2,
TSEN15, TSFM, TSHZ1, TSKU, TSLIG3A, TSNAX, TSPAN11, TSPAN14, TSPAN2, TSPAN7, TSPAN9, TSPYL2, TSTD1, TSTD2, TTBK1, TTC1, TTC14, TTC22, TTC28, TTC3, TTC31, TTC33, TTC39A, TTC39B, TTC7B,
TTC9C, TTI1, TTI2, TTL, TTLL1, TTLL10, TTLL12, TTLL3, TTLL5, TTPAL, TTYH3, TUB, TUBB1, TUBB2B, TUBB4A, TUBGCP2, TUT7, TVP23C, TWF1, TWF2, TWSG1, TXN, TXN2, TXNDC11, TXNDC12,
TXNDC5, TXNL1, TXNRD1, TYMS, TYROBP, TYSND1, U2SURP, UAP1, UBA5, UBA6, UBALD1, UBALD2, UBD, UBE2A, UBE2D4, UBE2H, UBE2N, UBE2Q1, UBE2W, UBE2Z, UBE3B, UBE3C, UBE4A, UBE4B, UBFD1,
UBL5, UBL7, UBLCP1, UBP1, UBQLN4, UBR1, UBR2, UBTD2, UBTF, UBXN1, UBXN2B, UBXN4, UBXN7, UCHL1, UCHL3, UCHL5, UFC1, UFD1, UFL1, UFM1, UFSP2, UGCG, UGDH, UGGT1, UGP2,
UHMK1, UHRF2, ULK1, UMPS, UNC119, UNC50, UNC5B, UNK, UPF3B, UPRT, UQCR10, UQCRC1, UQCRFS1, UROD, UROS, USF1, USF3, USO1, USP1, USP10, USP12, USP15, USP19, USP2, USP3,
USP30, USP32, USP34, USP37, USP38, USP4, USP40, USP6NL, USP8, USPL1, UST, UTP23, UVRAG, UXS1, VAC14, VAMP3, VAMP4, VAMP7, VANGL2, VAPA, VARS2, VASH1, VASH2, VAX1, VBP1,
VCAM1, VCPIP1, VEGFA, VEGFD, VEZT, VGLL3, VGLL4, VHL, VIPR1, VIRMA, VKORC1L1, VLDLR, VMA12, VMA21, VMP1, VPS11, VPS13D, VPS35, VPS35L, VPS37A, VPS39, VPS41, VPS4A, VPS4B, VPS53,
VPS54, VPS72, VPS8, VSIG10, VSIR, VTA1, VTI1A, VTN, VWA1, VWA2, VWF, WAPL, WARS1, WASF2, WASF3, WASHC4, WASL, WBP1, WBP11, WDFY3, WDR13, WDR19, WDR20, WDR25, WDR26,
WDR31, WDR35, WDR4, WDR43, WDR48, WDR55, WDR59, WDR6, WDR64, WDR7, WDR70, WDR75, WDR86, WDTC1, WFDC1, WFDC8, WFIKKN2, WHR1, WIPF1, WIPF2, WIPI2, WNK1, WNK3, WNT2B, WNT4,
WRN, WSB2, WSCD1, WT1, WTAP, WWOX, WWP1, WWP2, WWTR1, XIAP, XK, XKR6, XPC, XPNPEP1, XPNPEP3, XPO1, XPO5, XPO6, XPO7, XPOT, XRCC5, XRN1, XRN2, YBX1, YIPF1,
YIPF2, YKT6, YLPM1, YPEL1, YWHAG, ZBP1, ZBTB10, ZBTB11, ZBTB16, ZBTB22, ZBTB33, ZBTB38, ZBTB39, ZBTB41, ZBTB43, ZBTB47, ZBTB6, ZBTB7A, ZBTB7C, ZC3H13, ZC3H14, ZC3H15, ZC3H6, ZC3H7A, ZC3HAV1,
ZCCHC14, ZCCHC17, ZCCHC2, ZCCHC24, ZCCHC7, ZDHHC16, ZDHHC17, ZDHHC20, ZDHHC3, ZDHHC6, ZDHHC7, ZDHHC9, ZEB1, ZFAND2B, ZFAND5, ZFC3H1, ZFHX4, ZFP14, ZFP30, ZFP64, ZFPM2, ZFYVE1, ZFYVE21, ZFYVE9, ZGPAT,
ZHX1, ZKSCAN1, ZKSCAN8, ZMIZ1, ZMIZ2, ZMPSTE24, ZMYM2, ZMYM4, ZMYM5, ZMYND8, ZNF106, ZNF134, ZNF142, ZNF146, ZNF148, ZNF217, ZNF239, ZNF24, ZNF26, ZNF277, ZNF280C, ZNF292, ZNF318, ZNF326, ZNF329,
ZNF362, ZNF384, ZNF385A, ZNF385B, ZNF398, ZNF423, ZNF428, ZNF436, ZNF445, ZNF462, ZNF507, ZNF511, ZNF516, ZNF518B, ZNF565, ZNF572, ZNF606, ZNF609, ZNF618, ZNF664, ZNF70, ZNF703, ZNF706, ZNF75D, ZNF770,
ZNF792, ZNF800, ZNF827, ZNF862, ZNRF2, ZRANB1, ZRANB2, ZSCAN26, ZSCAN29, ZXDC, ZYG11B, ZZEF1, ZZZ3

Genes annotated directly: confidence 2, Array (1025):
ATP5IF1, TPI1, CYBRD1, DEDD, SUMO2, SND1, GPX4, ACTN1, SFRP1, EIF4EBP2, ATAT1, ATRNL1, LMO4-2, NOTCH2, SCARB2, WAC, IGFBP7, TRIOBP, PGAP1, MID1, ZNF207, ACTR3, DTNA, I3LBH4_PIG, SPARCL1,
CYB5B, TP53INP1, PPP1CB, CNOT6L, ADGRA2, C1QTNF6, ARF1, PCK1, FUBP1, HUWE1, SAR1A, EIF5A, NKD1, NELFCD, SLA-DRB1, TMEM59, YEATS2, RPRD2, ATP5F1B, EMC4, ATP6V0E1, SDCBP, CFI, EPHX1, ATXN1,
ZYX, ETV6, IFIT5, LOC100621389-5, REV3L, TM9SF4, PTPN13, SLIRP, DTD1, SLC25A3, SRSF1, TJP1, ATP6V0C, ssc-miR-181d-5p, BRK1, MAL, POLR2G, SRSF3, RPS24, ACY1, SUCLG1, YWHAQ, SRSF2, UBE2L3, RHBDD2,
RBBP7, ANPEP, GGN, STAT3, BIRC6, ARPC1B, NDUFS4, TET2, LAMTOR5, MAPK1, MPPED2, GPM6B, LOC100737113, NDUFB8, KLHDC3, UQCC2, CETN2, IPO5, LCLAT1, NF1, PHF20L1, LOC100624650, HNF1B, AUTS2, H2AC20,
NDUFA12, WSB1, STX5, WLS, ZEB2, SRPRA, GYG1, GATA3, JPT2, ANTXR1, KMT2E, RFX7, AGPS, PRRC2A, FERMT2, BRD2, ZFHX3, PTP4A1, KMT2A, UBR4, ENTPD7, MRPS10, ILRUN, ARID2, PGRMC2,
MAPK1IP1L, MYH11, STIM1, DDR2, PSENEN, PICALM, IGF1R, PIK3R1, LOC100515348, LGALSL, RAD23B, MBNL1, MYL12A, HMGN4, CREG1, DDX17, LENG8, BMPR1A, CLCN3, SERPINH1, CCDC6, SF3A3, ATG4A, ERP44, SEPTIN5,
CCAR1, ATP5PB, TENM1, PLP2, EIF2A, DCP1A, SPON1, FTL, UBN2, TM9SF3, NT5DC2, RAB7A, HSPB6, RNF13, DPY30, BZW1, IKZF3, PPP1R2, PEMT, CLDND1, HNRNPC, IFNGR1, MDH1, ADD3, CCN1,
MIR328, ARPC1A, EIF5, CCNY, FUS, GNAI2, TPM1, RPSA, ABCG2A, DDX6, LOC102165761, MSRB3, PAK1, SELENOF, ABHD16A, NCK2, CEBPZ, ssc-miR-499-5p, ZBTB20, ANXA2, ARL6IP6, ST13, DBNDD2, SLAIN2, SYNJ2BP,
VSIG4, ARHGAP5, BAZ2B, AKAP13, CSTB, PDIA6, TMEM9B, ARSA, GLB1L, ANG, PEBP4, LGALS8, LOC100737768, SYNCRIP, PRDM2, DHRS3, RNF38, CLSTN1, QDPR, ssc-miR-150, PYGL, ARL6IP1, SON, ARNT2, SRRM2,
HNRNPUL1, GSTA4, UBE2K, TAOK1, DYNC1LI2, LMBRD2, TFPI2, ZFP36L2, EXOC4, SLC30A6, SLA-11, PTEN, CD164, APLP2, ZMYM3, DDR1, EMP3, KLHL22, GNG10, ACTG1, SLC38A2, CALM1, AFF2, REEP3, HECTD2,
WASHC5, RPS27, ANKIB1, FBXL20, ATF4, PRPF8, BCLAF1, ARHGEF9, DKC1, SRPX, PPP3CA, A0A5G2QBT0_PIG, MAL2, PRKD3, RAN, PRKAR1A, VCP, GOT2, HOXA5, GBA1, VSTM4, PSMB1, NRAS, GNG2, ssc-miR-202-5p,
OAS2, MMP2, IL1R1, YIPF3, H2AC12, CAV1, OGA, ERCC3, SHOC2, CD47, EDNRA, PDIA3, COPS3, AKR1A1, PLPP3, LRPAP1, FOXO3, NUCKS1, VAPB, FGFR2, PGAM1, DIMT1, MDH2, AHNAK, ATF6B,
APEX1, DGCR2, TMEM45A, DYNLL1, RB1CC1, ACLY, CCSER2, DPM1, CACUL1, CCDC186, GAB1, ABLIM1, LOC100155572, FN1, CPE, CD55, COX6A1, ITM2C, SMARCA5, SLC40A1, CAP1, FYCO1, DYRK1A, FLNB, LOC100515554,
GDI2, TMED10, PDGFRL, COPZ2, DNAJC10, RNASE1, PNRC1, SLIT2, STT3A, GMFB, ARL6IP5, EIF3K, CXCL12, HLA-DRA, LOC100624648, EIF3E, WDR82, TRAM1, HMBOX1, SMS, MORF4L1, HHIP, JAZF1, TFG, YBX3,
EXOC1, MED28, DCTN4, MAX, GJA1, RND3, F11R, CHP1, PCBP1, LAPTM4A, CMPK1, ZFAND3, PLOD2, UTRN, ANXA6, GLG1, EPCAM, COL5A1, PI15, PPIA, FDFT1, EEF1B2, EIF4G1, SLA-DQA, SEC31A,
CDC45, PSAP, CCT3, B4GALT1, KIDINS220, SUZ12, PPM1A, PTBP3, TUBB, MTCL2, SLA-6, PAX2, NID1, ITPA, NSD3, TBX3, CPNE3, PLAC9, CNGB1, EPRS1, CHRDL1, PARVA, FNDC3B, DDOST, BNIP3L,
ECE2, ARRB2, PRELP, CTSC, EIF3H, NDUFV2, ACTR2, GPI, ARPC4, MEA1, PPP1R12A, RGS2, ZMYND11, RTL6, SLC13A1, ADRA2A, KPNB1, FMOD, HSPA5, PRKCI, GRN, MICU2, MRPL17, GLTP, ROMO1,
TAGLN2, C1QB, AKR1B1, UBB, FKBP10, HIF1A, ISG12(A), TBCD, PPIB, TLR2, GSR, PCOLCE, GPX7, PI4KA, CBX3, KRTCAP2, CSDE1, TNRC6A, USP22, NDUFV3, SEC24D, EPB41L4B, GET4, F1RNZ2_PIG, BCL7C,
TACC1, HADH, ARCN1, PSME3, GLIS3, FCGRT, NOP58, RNF4, CCNT2, AFF4, ADNP, MEAF6, DTNB, EXOC2, ND4L, A0A286ZUD7_PIG, JMJD1C, RPL6, TNKS, BBX, NPTN, YWHAH, TEAD1, FOLR2, TGFBR2,
ESD, ANXA11, STT3B, RPL10A, SLC31A1, VEZF1, NTRK3, CCDC80, SLC44A1, HNRNPL, USP9X, OXA1L, DPP7, MCCD1, PTDSS1, EBF1, PPT1, H3-3A, ZBTB17, ATP8, SGCE, HSD17B8, EGFR, SETBP1, BTBD7,
RPS9, SLA-DMA, FHIP2A, DNAJC3, C5orf51, ATF7IP, NACA, ZNF652, SMIM11, LIFR, GLB1L2, TIMP1, BSG, NFIB, YAP1, FRYL, TMEM141, PIP5K1A, LOC100513889, MYL9, MAPRE2, SRSF7, MMADHC, TPD52, SLC44A4,
RPP21, EIF3L, ANXA4, TPST1, TMED2, BMPR2, RAB1A, RAB11FIP2, CAPZB, SMAD4, A0A5G2QKX6_PIG, AMOT, PRKAR2A, PDGFD, USP7, ARRDC4, RPL36AL, RDX, ZNRF3, ITGA8, COL14A1, PRRC2C, VDAC3, VCAN, ELOVL5,
ADGRG1, PABPC1, ITPR2, CLIC4, PLPP1, DLG5, PPP1CC, COL5A2, PNRC2, DNAJC8, DUSP1, TENT5C, KCNJ15, CST3, EIF4A2, SORBS2, EIF1, LOC100517166, GSK3B, RPS6, P2RX2, CNOT1, CTSB, HNRNPDL, GSTM3,
NICN1, PHYH, ATP8A1, DAZAP2, KRT8, EIF6, RACK1, PSMB4, LOC102164863, PIK3C3, PKM, ZNF644, ZAR1, PBX1, FEM1B, MSL3, EMP2, ENTPD1, CHMP4A, RPS18, MEF2D, ATP1A1, GOLGA7, ATP2B1, ARFGAP3,
VKORC1, TBL1XR1, TIMP3, SRF, SLC33A2, HDAC1, NTRK2, RAE1, HNRNPF, OGN, APH1A, RALGAPB, LARP1, SRI, GPX5, LIMA1, UBA3, RYK, CDS2, TPM2, MMP7, F1S4M2_PIG, H2AZ1, FGL2, NFE2L2,
POLR2F, CAMK1D, HSD17B4, SAP18, NISCH, CDKN1B, ANXA5, IL6ST, ATP11B, ANKRD9, PCBP2, RPS8, PPIL3, CSNK2A1, RANBP1, RPL19, SEPTIN7, QKI, CPNE1, GABARAP, DES, ZMAT2, RRBP1, SERBP1, CDC42EP3,
ARF6, POU2F1, NAP1L1, R3HDM2, TUSC3, THSD4, ODF2, HOXB3, ABHD2, PDGFRA, PIAS1, FRMD6, H1-3, HIPK1, RPS5, SDHA, MCM2, LTBP1, ZBTB44, PTPRS, PSMB6, ACTR1A, LPCAT3, GLT8D1, PCNA,
ACTR10, EXOSC7, BRAF, MRPS21, SFRP2, SEL1L, COX5A, ALG11, POSTN, CITED2, SAT1, SURF4, IDH2, FXYD6, RTN3, DYNLRB1, UBAP2, SPCS2, RPL32, NCOA6, ATRX, UBA1, AIMP1, GANAB, VDAC2,
NR2F2, ARVCF, SLK, BUB3, RALGAPA1, TLR4, RAB10, SZRD1, LAMC1, ST8SIA6, TRIP12, F1S0K0_PIG, PTGIS, MAPRE1, MAGED1, ABCB7, VPS26A, KARS1, PIGB, SOD1, FRAS1, TSPYL1, SSR3, KDELR3, TTC13,
RGS5, SNU13, PDCD6IP, MEX3C, TMEM47, LAPTM4B, CCNI, ZFP36L1, MAGT1, YWHAZ, ST3GAL3, CCNG1, SARAF, PDHA1, CALU, EIF4A1, SERINC1, CENATAC, STAU2, PABPN1, ARHGAP35, DPYSL2, MGP, CFH, HSPD1,
DAAM2, IQGAP1, YPEL5, PPP4R3B, HSP90AA1, SSB, H2AW, PBX2, LOC100739719, S100A11, GPAT4, UQCRC2, LPAR1, PPA1, SELENOP, IGBP1, CAVIN3, VPS36, PPP2CB, CNN3, FBXO21, FBLN1, PSMA4, PRRX2, PLCB4,
A0A287B6B5_PIG, MSN, DYNLL2, PEBP1, GRIA3, ARPC5, MED13L, ILK, SERP1, CTNNB1, EI24, TM9SF2, SRSF11, MLEC, GNA13, RCC2, NUFIP2, PLXNA1, COPZ1, SRGN, NCKAP1, POLDIP3, OTUD5, VPS29, ENPP1,
SERPINF1, UBAP2L, SKP2, MAOA, PPT2, EWSR1, CHPF2, PCSK1N, MEF2A, SLA-DQB1, CCND2, MAB21L3, CNIH4, GOSR1, RPN1, TSPAN3, SMC3, CDC42, PUM2, PRCP, KLF6, PKIG, PDIA4, BTG1, CRISP1,
ITGB1, TNFRSF1B, TSPAN1, BHLHE40, MACF1, LTA4H, ATP5MC2, TSN, FHL1, MYOF, A0A287BDP1_PIG, ACTR1B, VCL, ATP9A, LRRC28, ANAPC16, PIK3C2A, SGPL1, TXNDC15, ANKLE2, SLC50A1, HTRA1, LOX, UBE2J1, PCMTD1,
MYADM, ERGIC2, BPNT2, ARPC2, A2M, COX7A2L, CUL1, ARRB1, USP25, AGPAT1, HSP90AB1, DYNLT1, VPS28, HBB, FOXK2, PKN2, TET1, NCOA1, SF3B1, EIF4G3, NFE2L1, CAPN2, SQLE, RPS7, H2AC21,
SDC2, NRP1, LGMN, LOC100154071, BGN, PCDH9, MPZL1, TXNIP, AMOTL1, PSME1, TOMM22, ATRAID, STAT1, LDHB, WBP1L, NBR1, CADM1, IST1, COPA, RBM39, CCDC25, RRAGA, TPCN1, AIDA, GTF2A2,
SCD5, ITGA2, SLA-2, THRA, NEO1, RPL24, ACSL3, ATP5F1A, NAXE, PPP3CB, WFDC2, JOSD1, ACTN4, RNF10, GSC2, C4A, NME1, CPED1, CLINT1, CDIPT, ATXN2, MTDH, CRYM, NDFIP2, FLOT1,
IFI30, GABBR1, SH3BGRL, DDAH1, PPP2R1A, GABRP, TUBG2, HACD3, BICC1, SF3A1, MGA, TUT4, TAF9B, THRAP3, PRDX1, FRS2, GATAD2B, PHKA2, GOLPH3L, MLF2, CLTC, FBXO32, MKLN1, ELN, PGK1,
GLUL, HNRNPK, COPG1, DNAJA2, OLA1, LGALS9, SPINT2, PHIP, RNPS1, CDK4, ANKRD17, ATF6, NPC2, VPS13B, TAX1BP1, RARRES2, PAK2, XBP1, SF3B3, HSPA8, CUL3, LOC100127131, ACOX1, PDE4D, EDF1,
CD59, DAD1, PDZD8, PEX19, TSC22D3, TNKS2, FOXN3, USP24, PSAT1, AP3M1, RPL12, DROSHA, G3BP1, CALD1, SEC23A, PLD3, HACD2, TAB2, EMX2, HSP90B1, SLC25A5, FYN, SYNGR1, DEGS1, CLU,
SRPK1, RSPO3, SLC30A9, RPAP2, PCYOX1, TENT5A, MED13, SEMA5A, EPAS1, DCAF7, LY6G5B, SORT1, TPR, COPG2, CTDSPL, LIX1L, CACHD1, SREBF2, RPL14, COX4I1, RAB5A, BIN1, TSC22D1, MORF4L2, ANTXR2

Genes annotated directly: confidence 3, Array (72):
- ACTA2 (actin alpha 2, smooth muscle)
- ACTB (actin beta)
- ACTG2 (actin gamma 2, smooth muscle)
- APP (amyloid beta precursor protein)
- ATP5MC1 (ATP synthase membrane subunit c locus 1)
- ATP6 (ATP synthase F0 subunit 6)
- B2M (beta-2-microglobulin)
- BAG6 (BAG cochaperone 6)
- CFL1 (cofilin 1)
- COL1A2 (collagen type I alpha 2 chain)
- COL3A1 (collagen type III alpha 1 chain)
- COL6A1 (collagen type VI alpha 1 chain)
- COL6A2 (collagen type VI alpha 2 chain)
- COL6A3 (collagen type VI alpha 3 chain)
- COX1 (cytochrome c oxidase subunit I)
- COX2 (cytochrome c oxidase subunit II)
- COX3 (cytochrome c oxidase subunit III)
- CTSH (cathepsin H)
- CYTB (cytochrome b)
- DAB2 (DAB adaptor protein 2)
- DCN (decorin)
- DDX39B (DExD-box helicase 39B)
- EEF1A1 (eukaryotic translation elongation factor 1 alpha 1)
- EIF4H (eukaryotic translation initiation factor 4H)
- FBN1 (fibrillin 1)
- FKBP1A (FKBP prolyl isomerase 1A)
- GAPDH (glyceraldehyde-3-phosphate dehydrogenase)
- GNAS (GNAS complex locus)
- HNRNPA1 (heterogeneous nuclear ribonucleoprotein A1)
- IGF1 (insulin like growth factor 1)
- IGF2 (insulin like growth factor 2)
- IGFBP5 (insulin like growth factor binding protein 5)
- ITM2B (integral membrane protein 2B)
- JAK1 (Janus kinase 1)
- LAMP2 (lysosomal associated membrane protein 2)
- LOC100158121-2
- LOC100519675 (large ribosomal subunit protein eL33)
- LUM (lumican)
- MUC13 (mucin 13, cell surface associated)
- ND1 (NADH dehydrogenase subunit 1)
- ND2 (NADH dehydrogenase subunit 2)
- ND3 (NADH dehydrogenase subunit 3)
- ND4 (NADH dehydrogenase subunit 4)
- ND5 (NADH dehydrogenase subunit 5)
- NFAT5 (nuclear factor of activated T cells 5)
- NUDT3 (nudix hydrolase 3)
- PFN2 (profilin 2)
- PGM5 (phosphoglucomutase 5)
- PLS3 (plastin 3)
- PTMA (prothymosin alpha)
- RBMX (RNA binding motif protein X-linked)
- RPL34 (ribosomal protein L34)
- RPL4 (ribosomal protein L4)
- RPL5 (ribosomal protein L5)
- RPL8 (ribosomal protein L8)
- RPS12 (ribosomal protein S12)
- RPS3 (ribosomal protein S3)
- RPS4X (ribosomal protein S4 X-linked)
- SDHB (succinate dehydrogenase complex iron sulfur subunit B)
- SPARC (secreted protein acidic and cysteine rich)
- SPP1 (secreted phosphoprotein 1)
- ssc-miR-10a-5p
- SSR2 (signal sequence receptor subunit 2)
- TAGLN (transgelin)
- TIMP2 (TIMP metallopeptidase inhibitor 2)
- TLR3 (toll like receptor 3)
- TMBIM6 (transmembrane BAX inhibitor motif containing 6)
- TMSB10 (thymosin beta 10)
- TMSB4X (thymosin beta 4 X-linked)
- TUBA4A (tubulin alpha 4a)
- VIM (vimentin)
- YWHAB (tyrosine 3-monooxygenase/tryptophan 5-monooxygenase activation protein beta)
